Organism: Homo sapiens
Source: GTRD 20.06 (part 1 of 7)
Method: at least one ChIP-seq meta-cluster of the factor in the promoter, -1000 to +100 bp from the transcription start site

Bound genes (20074):
ENSG00000223546, NUTM1, KIAA0319L, C2orf92, TEX55, UBAC1, ZNF528, SHCBP1L, TMPRSS11F, SPAG17, FBXO2, FOXK1, OR9G1, ENSG00000262831, ZKSCAN4, ELAVL1, AQP3, LOC124903523, FAT4, C2CD2, PLXND1, ENSG00000267047, CGN, SELL, KXD1,
MTUS1, RHEB, ASB7, VTRNA2-1, TFIP11, RNU4-1, ICE2, ENSG00000262636, KIZ, ENSG00000214289, STIMATE, UFC1, PBK, AC009065.1, SEPTIN7P2, GALNT14, ENSG00000234571, LOC101928708, RPSAP21, C2orf76, SLC10A5, BCL6B, ENSG00000251209, FAM78A, HM13-IT1,
TRIM56, SLC1A4, FOCAD, PIERCE2, LAT2, ENSG00000231188, ENSG00000283590, MIR4453HG, PSTPIP1, ANKRD46, CT69, RAB41, RICTOR, AC130324.2, NR0B2, AL137078.2, HCRTR2, AC078846.1, PPCDC, ZNF736, WNT4, ELOA, ENSG00000248105, CFAP298-TCP10L, OR11M1P,
ENSG00000235021, NUP188, SCD, ENSG00000234871, FOXA1, SLC25A51, ABCE1, RNU6-1248P, KCTD8, GIN1, CYP51A1-AS1, SKOR1, CD74, RNU6-652P, IZUMO4, CDC42EP1, JMJD8, DRC9, NAGA, BCAP31, ARMCX5, ZNF138, GRIN3B, SDHAP4, TRPS1,
HSPB1, FAM27C, RBMXL1, PDLIM3, NDUFA11, PUM2, AL160035.1, ENSG00000168852, LOC124904411, PCYOX1, CPT2, GGPS1, PIGB, TAF10, CFL1, CHM, SYPL2, LINC01484, TMEM167A, AL450344.3, NEMP2, GFRA2, HJURP, GTF3C1, CP,
PTGIR, RBAK-RBAKDN, TTLL10, CMC1, UTP14A, MAP4, ENSG00000253893, ENSG00000278388, CCDC184, LPCAT4, KRTAP5-AS1, SEMA4F, SEM1, LINC02950, CCZ1B, ITSN1, ZNF205, PROM2, ENSG00000231770, BTBD1, LOC124902453, MCM3AP-AS1, RNU6-847P, OAF, PHF1,
NKAPD1, EIF3H, FBXL2, CTSZ, ARHGAP29, ENSG00000224614, AC055811.3, ENSG00000233246, ZNF431, KATNIP, ADRA1B, FMNL1-AS1, TGM1, AC121338.2, PRELID3BP5, PGD, HS1BP3, ABCC1, FYTTD1, ENSG00000254457, TPI1P2, CMKLR2, AC107993.1, RNU1-103P, SPIN4,
RNU6-517P, NGLY1, AL022157.1, SYTL1, SEL1L3, NQO1-DT, TIRAP, STON2, POLR3G, AC239800.2, PDE5A, ENSG00000232273, AKNA, YIF1B, AC010973.2, ECHDC1, RPF1, CCNA2, SPINDOC, SLC30A7, CHST6, MMD, LINC02757, HOMER3, RAB11FIP1,
KDM4D, AC087588.2, NEU1, CDC26, BX323046.1, CCDC122, ZNNT1, RALGAPB, PDGFC, EIF5A2, ACAP3, AC016831.1, PSMA8, AC034198.2, GEMIN2, BHLHE41, CASZ1, SRGAP2, ENSG00000273341, HECTD3, ARHGAP31-AS1, ENPP3, RNVU1-14, TSC22D1, CCL28,
CNNM3, SRCIN1, CNTNAP5-DT, SLC9B1, ST3GAL3, SLC25A24, ADSS2, GYPC, TNS2-AS1, AK8, DYNC2I2, FLJ46284, AC064836.3, TBX10, DMTN, H2BC26, MSANTD2-AS1, CAMSAP1, DDX39A, BST1, ENSG00000267658, VIM, GOLGA7B-DT, MRTO4, GPR137B,
ISOC1, RAPGEF4, AC005954.2, BDP1, JKAMP, STOX1, AL691432.2, DIPK2A, GPR27, ENSG00000232787, DNAJC25-GNG10, MATCAP2, FTH1P10, MMACHC, PSTK, CRABP2, PGGHG, CYB561D1, ENSG00000253698, GID4, PARD6G, ZNF136, FLYWCH1, ENSG00000226856, EMC2,
RGS12, TADA3, ZNF768, POLG-DT, ATP6V0E2, TXNRD3, HLA-B, POLR2M, ENSG00000213212, RPL4P3, THEMIS2, RNASEH2B, IFT43, SNX25P1, MIR3180-4, KDR, AC069234.4, ENSG00000228791, GABPA, ENSG00000137843, ARRDC1-AS1, TAF6L, ESRP1, USF1, RRAGA,
NEDD9, ANXA7, ENSG00000260081, LOC101928450, AKAP7, ENSG00000224043, PTPN5, FXYD3, POLR2J2, AP5S1, UCKL1, ENSG00000254779, UBE2L5, ENSG00000255639, EMSY-DT, ENSG00000278934, GOLPH3L, KLF6, AC074011.1, TNNI2, WDR5, PGAP2, AC104564.3, ZC3H11A, AGO1,
NCKIPSD, RBMS2, VMA22, AP001107.5, IMP4, CYP8B1, ERBB3, RDH13, TTLL11, KBTBD11-AS1, ZNF322, PHYHIP, MRI1, AC084018.2, YTHDF3, CCP110, TFB1M, IDE, IKZF1, CLEC2L, GRAMD1B, SYNPO, TFEB, SLC6A4, AC008438.2,
GHDC, AP001596.1, LINC02482, SYNCRIP, ABLIM2, PXMP2, AC020905.1, GCFC2, CHI3L1, AC090952.2, SGK3, ACER3, NOP53, ENSG00000244239, TBX19, AKAP1-DT, ENSG00000262681, AC133539.1, AC008572.1, AC092832.2, CLCN1, LOC124904048, BLOC1S1, ENSG00000266953, MIR8057,
SORD, LINC01275, SRPK2, ERICH1, POC1B-GALNT4, MIR1289-1, CPEB2-DT, ENSG00000271159, PANK2, CBY3, AC012358.1, ANKK1, ENSG00000280103, VEZF1, PHOX2A, ENSG00000254479, CNKSR2, RGL2, RNASEH2C, TTC16, AC079790.1, PMPCA, C8orf48, ENSG00000203321, DDX19B,
GDF1, DNAJC8, ENSG00000256196, ENSG00000249679, ENSG00000276530, LINC01844, MIR767, AC005736.2, TAGAP-AS1, RAI14, ENSG00000219284, DUX4L37, MAN1C1, DLX3, LOC124904972, LCN9, SEMA3E, PLXNB1, LOC100506444, CT45A1, TSLIG3C, PDE8A, TMEM232, AC130343.2, RPL13,
ENSG00000273189, MYL12A, BEX3, SHROOM1, PTOV1-AS1, ANKLE2, ATP9B, TUFT1, ARSD, SMARCE1P1, ACTR1B, ZNF491, ANKRD36B, DHRS12, AC073842.2, SGTB, ENSG00000271349, ENSG00000272502, ENSG00000254593, SF3A3, C9orf163, HRH1, LINC01022, AL136115.2, PA2G4,
AC096947.1, ENSG00000235354, ENSG00000244879, NDUFB9, AGTR1, MAPK8IP1, RSPO1, MYO19, COMMD8, ENSG00000217041, ATOSB, NCR1, LINC01342, GSDME, ENSG00000225416, RN7SKP216, ZNF24, RBCK1, ECI1, SFXN5, C10orf90, PNPLA5, IMMP1L, AC010654.1, FZD3,
ENSG00000274605, ZNF764, ENSG00000224134, CISD2, AC104461.1, TRAM1, ENSG00000268230, ZFYVE28, HINT2, MPO, OSBPL5, TWF2, IGHMBP2, ENSG00000253445, BRD3, TPBG, CTNS, WDR90, NAGPA-AS1, MCTP2, ARL8B, BAP1, ADCK5, CBFB, CTSL3P,
PIP4K2A, ESYT2, TPD52, TK1, FAM161B, YTHDF2, C2CD2L, CNBP, PINX1, PCDHA10, ENSG00000260342, LINC01600, LINC02579, ATP13A1, CYBC1, ENSG00000283108, KLHL8, LOC100420647, FOXO1B, LINC01968, VGLL3, TMEM39A, BOP1, GRHL2, LINC02026,
GOLGA3, CCNG1, ALAD, DLG1, SLC25A23, ENSG00000156273, ENSG00000255198, TOP3B, ENSG00000250222, GAR1-DT, TEX44, MORC2-AS1, ZMAT3, DENND4B, POMT2, CXADR, RNU6-1226P, PTGER4, ENSG00000259140, ENSG00000254483, LINC02846, LINC01852, AC138123.1, MICAL1, SMARCE1,
ENSG00000234279, TMEM185A, SNHG17, RAB11B-AS1, TMEM109, ULK1, AL121672.3, ARHGEF18, MSLN, FNDC4, BPIFB1, PARP10, ENSG00000222438, RNU1-78P, ENSG00000231381, RPS6KA2, UBE2W, JUN, SYF2, CYP7B1, NDUFV1-DT, FAM174B, SNORD1A, KPNA3, CLCN2,
UGT3A2, AL162386.2, TLR1, PDZD11, RN7SL237P, SNORD127, SLIRP, TOM1, RAB3B, NAP1L1, RNF215, RASSF3-AS1, CHD2, AC135050.3, OGG1, ACIN1, NOD1, ESYT3, TMTC3, AC093726.1, SYDE1, TOM1L2, GNG8, USP22, DHCR7-DT,
EFCAB6-DT, RPL5P24, NUBPL, KPNB1, ENSG00000211674, EPB41, RCC1, PPT1, PSMB8, PTP4A2, MIP, AC016773.1, JMJD4, LINC00926, AL135905.1, ARID4A, MIR5700, ENSG00000232875, IPO7, TFPT, SMAP2, ENSG00000260420, AC084809.1, SLF2, TAB2,
ETV6, CXXC5, TTLL6, UQCC3, FCF1, ENSG00000256861, ANKRD42, AQP4-AS1, CHLSN, ENSG00000183148, TAPT1, RNFT2, POLI, DPP4, POLDIP3, DAPP1, ENSG00000256966, FIGNL1, TTC28-AS1, RARS1, AL669970.3, ZNF780B, AIMP1, AC020659.2, MYO1F,
ENSG00000237042, WASF2, PHACTR4, TEX12, NIF3L1, CNOT8, GSR, CASP14, ENSG00000256851, ENSG00000234937, AC112907.1, QARS1, PPM1F, BIN1, ZKSCAN3, MKRN2, USP27X, ITGAX, MRPL34, PDLIM2, APOBR, BCAN-AS2, TPGS1, HAPSTR1, AP001412.1,
SAMM50, CEBPA-DT, HSD17B12, SP4, ENSG00000265916, RASGRP1, ENSG00000256633, ARHGEF16, RGMB-AS1, UCHL5, MRPL42, LOC124900426, HERC1, MIR365BHG, ERI2, STAB2, NFIB-AS1, MGC16275, IGFBP3, LINC01695, B4GALT7, TINF2, CLASRP, TIGD4, ST6GALNAC2,
IKBKG, ZNF16, AC099509.2, HSPA9, LOC102724159, ODF2L, TMEM139, UAP1, H3C7, CLDN6, ENSG00000235501, ZNF462, CHUK, LINC00163, HYCC2, MTIF2, NDUFAF7, FXYD6, SSH1, SERP1, LYPD6B, ENSG00000224312, ENSG00000229559, ENSG00000237138, SCAANT1,
TRG-AS1, LRRC3, EBPL, ZNF618, GRK4, ENSG00000268364, RCOR3, LINC01777, KRT18P46, AC134312.6, FAM13A, INTS1, NUDT3, NUDT4, LOC124901525, AL358781.1, ZNF865, PRH1-PRR4, AC005696.1, ZNF774, AC080162.1, AP002360.2, SAG, CASC9, ABCB10,
DCXR-DT, ENSG00000261002, AC012676.3, CLUL1, RPS16, GPKOW, SLC6A12, FRMD6-AS1, TRIM24, ENSG00000258404, BATF, CENPP, UTS2B, TSG101, SLC20A1, FAM133GP, EFR3B, SMPDL3A, SLC35H1, MIDEAS-AS1, GEMIN6, NUDT19, SNX10, ENSG00000274820, VAV3-AS1,
AC093668.2, RNU7-27P, SCAT8, LINC01864, LOC101928893, ENSG00000253410, PHOSPHO2, PATZ1, TONSL, STMN3, ILKAP, LRRFIP2, OVOL3, TMEM255B, PML, ENSG00000205971, KIAA0753, ZDHHC4, APEH, SIRAL2, EEF1A1P45, ZNF710, SRSF7, ZBTB10, HSPBP1,
PEA15, ENSG00000249334, LOC388248, EYS, SIX3-AS1, PALB2, LONP1, KIAA0040, FLOT1, ATP6V0D1, CCDC175, MICOS10-DT, GNPAT, ENSG00000265402, ZNF165, ENSG00000219329, MBIP, GOT1, PTRHD1, FAAP100, RNU6-230P, OAS3, ENSG00000214900, ENSG00000278334, AC118755.2,
HEXA, INSIG1-DT, SLC35F6, PAX8-AS1, CYB5R4, SSBP1, SLC50A1, ZNF512, BACC1, OLR1, AK6, MRPL16, GLS2, LOC124900285, MB, PTCHD3, ENSG00000280032, FIRRM, HPF1, HSPA8P7, ENSG00000233990, MRPL27, GRB7, UBA2, CRYM,
CHMP2A, ZDHHC17, HOXA1, SOX9-AS1, NEURL1-AS1, ENSG00000280132, HCN1, PSD3, SLC38A7, SUPT16H, SPATA32, RFC1, SVEP1, ENSG00000244300, CEP57, ODAD4, INTS7, DDX28, AC010983.1, AC009021.2, SIKE1, CEP63, COLQ, KCNJ6, PDCD2L,
DAP3, VDAC1, ADAMTS17, NEDD4, TLE1-DT, ATP10D, PRPF40B, MRPS9, WDFY3-AS2, PLEKHF1, BAIAP2-DT, YBX1, BAG4, HAVCR2, LOC124900637, STIM1, BCRP8, NDUFB1P2, ORC4, Z99572.1, AC096642.1, CAMP, IRF8, ENSG00000226386, RNU6-939P,
AC130651.1, NSMCE4A, LHPP, COMMD10, ENSG00000236307, PRPF6, OCIAD2, SNHG21, PPP1CB, MMS22L, PTAR1, WASH3P, AC004466.1, ERAL1, SPATA13, ENSG00000186301, KRABD4, SNAP91, SRA1, SLCO2B1, ANXA4, FRG2IP, AL592464.2, MXRA7, FLVCR2,
TP53I11, MATN1-AS1, ENSG00000276685, CLIC3, ENSG00000261416, AC010504.1, ENSG00000283518, Z94721.1, AGT, OTUD6B, ACSBG1, ARL5C, TTLL11-IT1, COX6C, LYN, SHCBP1, MIR4457, PPP1R18, THRAP3, ID2-AS1, EPHX3, CHST14, LINC01582, MBLAC2, CARD14,
IMPG1, GATA4, WASF3, ENSG00000280440, IGLVV-66, RELCH, MAP3K4, PATJ, FOXN3-AS2, LOC284788, ANXA2R, ENSG00000220643, SLC16A8, C6orf163, LOC105377134, ZNF664, AC091180.3, JOSD1, AKR1A1, CHPF2, PLEKHH1, STARD3NL, CDC50A, SNRNP70, MAP6,
CIAPIN1, LRRC75B, DISP3, WASHC4, ABL1, TMEM102, MIR548A3, DCTD, AL360089.1, NOL12, PCDH19, ARC, RP1, ENSG00000275646, COL14A1, GSN, DDX19A, AC074032.1, ENSG00000227589, C1orf216, OGDHL, ZNF267, FXN, NRSN2-AS1, SLC1A1,
PIK3R5, ADAMTS8, ANGPTL8, SLC38A1, VRTN, RNF114, LOC100130612, AC104036.1, GIHCG, CRHBP, SLC9A6, RAD17, SCUBE3, PSMD6-AS1, ADTRP, AC020934.2, PPP1R15B, PEBP1, MRPS15, ENSG00000204055, ELOVL2, NEGR1, PPP1R12A, SPRED3, AL359693.1,
AFF4-DT, MAPK9, CRTAP, ENSG00000225639, Z82244.2, MAMSTR, MYLK3, ZDHHC9, PIM1, EXOSC9, GRINA, ENSG00000235888, VPS8, KIF20B, PGAM5, TIMM10, EXD2, WDR37, AL357314.1, FLI1, RORA-AS1, TMEM222, ENSG00000269966, CA8, ZSCAN9,
NEO1, AP001046.1, MIR6070, PTGES2, ENSG00000248337, ZNF511-PRAP1, SERAC1, ENSG00000260584, ENSG00000225194, ENSG00000253691, ENSG00000259413, ENSG00000230185, BRI3BP, FCRL6, TMEM42, IFIH1, ALDH3A2, AL354919.2, ENSG00000232480, ENSG00000255968, RABEP2, NUP58, RAB24, SHOX2, BID,
SCO1, PKN2, CLCF1, RBM33-DT, OPN3, SLC25A22, SLC45A2, TRIM35, YIPF2, MRPL51, AGA, ARPC4-TTLL3, COPS7A, IGFL2-AS1, TRAF3IP2, TMEM216, ZNF696, NEUROG2-AS1, AL359643.2, CTDSP2, TVP23C, GAPVD1, ENSG00000282278, ANP32B, SETD1A,
CUL5, TSC22D1-AS1, RAX2, TSPAN10, Z68871.1, PSMC1, RNF38, POLR1H, AFG2A, WHAMM, C10orf143, ENSG00000257956, RPL22L1, SGSM3, LOC124900298, CD46, ENSG00000230428, APOLTP, SYS1, BASP1-AS1, INO80B-WBP1, ENSG00000250910, CKS2, ENSG00000268133, ENSG00000249740,
IL15, ERGIC1, LRRK2, TGILR, AC069213.1, CASC3, EIF2AK3-DT, ASB8, RAB7A, ARFIP1, ENO1, GDPGP1, PRSS35, KPNB1-DT, MRPL52, ENSG00000223403, TRAM1L1, RIIAD1, ENSG00000229167, EDEM2, ARRDC3, RRM1, MAP3K13, ABHD6, MRFAP1,
CYFIP2, FBXO24, ADAT3, ATP5IF1, TAB1, MMP16, STAU1, KCNMB4, NDUFS3, ZNF678, INPP5E, ENSG00000268744, PPIL3, LCMT1-AS2, ATF3, IFI35, PSMD9, ATP5MF, HSPA1B, LINC01153, CMPK1, ENSG00000258881, AGXT, TGM2, FBXO36,
ZNF417, RPL26, ENSG00000251550, PPP1R16A, RALGAPA1, HNRNPKP3, SGPP2, LCN2, TRABD2B, ENSG00000271857, NAAA, SFXN2, ABCC8, HBEGF, LINC01376, THAP9-AS1, CYTH4, ENSG00000227671, ENSG00000255280, ENSG00000279004, MIR3936, TRMT2A, MDH2, OPN5, ENSG00000176654,
RNF149, PIK3C2A, RBM14-RBM4, DANCR, MISP3, ZNF341-AS1, ENSG00000186369, CNOT11, RPL7P12, AQP5-AS1, ATP11A, ATP5MG, ENSG00000278324, DCAF8, ENSG00000280194, DOCK7-DT, NUP54, TMEM183A, TYW5, AP000777.1, ZFP82, MT-CO2, IGBP1, PARP6, ADAMTS1,
HCN3, FAM8A1, ETF1, IGLV3-12, CHMP3, AKAP8, RWDD3-DT, E2F6, TTLL13, ENSG00000263370, RNA5SP442, SYNJ2, SEPTIN7P9, PIGF, MOV10L1, LINC02068, ANAPC13, LINC03002, ESPL1, DNPH1, ARFGAP1, MYEF2, NKAIN1, REG4, IL6R-AS1,
TDRD7, ACVR2B-AS1, VPS33B-DT, C9orf152, ENSG00000260000, TAOK1, KLHL12, RN7SL334P, LIN9, RPPH1, RNF123, GAR1, DDHD1, CENPH, MNX1, IDH3B, UNC13D, ENSG00000281584, PROSER3, FGFR1OP2, CDC123, ENSG00000272967, GGA3, AL023803.3, CCDC9B,
SAMD12, ANKS1A, TMEM214, NAF1, AC004908.2, AC142472.1, ENSG00000226862, ZFHX3-AS1, P2RY6, ACAP2, IER2, TRPC4AP, TNFAIP8, ENSG00000283549, SF3A1, PRRC2B, ENSG00000253553, NDFIP2, PDZD2, NDUFB10, NFIA, AC006460.1, ENSG00000265888, CT83, XYLB,
GRPEL2, PTPRT-DT, ZNF583, WASHC3, AC002064.2, AC025283.2, H2AC20, AC128709.1, MEMO1, C22orf46P, PDZD4, ENSG00000225407, ADO, SLC7A5, RNA5SP384, YTHDC2, ZW10, ZNF451, ACSBG2, AC005519.1, DESI1, LOC102723834, SEC22B, NAPRT, HPCAL1,
CSTF2T, COL6A4P1, ARHGAP31, RBM25, ENSG00000264545, MIR100HG, CHCHD4, POP1, ANKRD12, SQSTM1, CHN1, MADD, KCNIP2-AS1, STC2, SIRT7, ENSG00000256632, AC004584.1, RAET1L, TFCP2, WASHC2A, LNPK, NFKBIB, TSKU-AS1, ENSG00000259522, TCF25,
LRP3, GLDC, LTBP1, AC008608.2, KHDC4, TYSND1, AL158817.1, C11orf24, DUSP4, HSBP1, EP400P1, ENSG00000231728, RNF138, TMA7, DNAAF11P1, FAM89A, LIME1, NOTCH1, ENSG00000233040, CTNNBIP1-AS1, ENSG00000274760, IQSEC2, OXNAD1, ENSG00000279583, PPIA,
USP40, KCNJ4, TRMT112, ENSG00000276064, GPD2, VAV3, CCDC69, UPF3A, ENSG00000278791, JCAD, MED26, R3HDM2-DT, U2AF1L4, PEX6, TJP2, CPSF2, ENSG00000237854, SLIT1, NUFIP1, BMS1, PCDHGC3, ZNF670, KBTBD7, ELL, TG,
ZNF18, TAGAP, GPHN, NCDN, KDELR2, THRB, RN7SL569P, ENSG00000234509, AF213884.3, SMAD5, FAP, SYNE3-AS1, ENSG00000237980, RN7SL653P, LRRC71, TET3, PCDHA12, BTN2A1, TMEM51-AS1, KLF11, UCN2, MIR3678, FBXO22, PRDX5, MED28,
CDHR3, SCAMP5, UBXN6, NDUFAB1, RILPL1, ENSG00000270316, CDCA7, FKBP14, RAD51C, RECQL, ENSG00000230866, FAM178B, TLX1NB, AC008875.1, OLFM1, ENSG00000256982, NDUFS1, PDIA5, TXN, STIM2-AS1, SPICE1, MIB2, TADA1, NUP155, ENSG00000267228,
MAF1, MUC3A, AC022146.2, DUS3L, AGPAT5, FGF7, HPCAL4, CFAP95, MYO7B, CAMLG, MIR6509, ENSG00000282996, LOC124906209, MCCC1, SCN5A, COPS8-DT, ENSG00000260475, IFT27, CHP1, DDX5, AC003102.1, TICRR, PSMG1, AC091167.5, CEP192,
TNRC6C, SMYD5, ZSCAN21, ENSG00000228801, ZNF213, VPS26A, ANKRD13C, ACAD8, RGS9, ENSG00000266527, MINDY3, ENSG00000264300, LINC00703, AC106739.1, AC008734.2, CRYBA1, EFEMP1, LSM14B, ARVCF, FMO5, KLHL31, INO80C, AF235103.1, ENSG00000228231, TPRN,
AC108488.1, AP3B2, PRH1, NSA2, AGPS, H1-4, FGF6, KCNC4-DT, EEIG1, CDK11B, ENSG00000229700, ENSG00000234627, IDH1, LINC01015, GNE, AP1AR, LAMC1-AS1, ENSG00000229723, RF02164, LOC100533643, SCUBE1, ENSG00000279901, C1orf210, KCNIP1-OT1, TNFRSF12A,
FPR1, BIRC3, OTOAP1, TTC31, SNRPC, B3GNT4, ZNF585A, PNCK, CCDC92B, HECA, SEC61A1, ARHGAP19, SGCE, RAB22A, AFAP1L1, APOBEC3C, CTSO, FKRP, RN7SL2, ENSG00000259257, TUBA4A, ENSG00000273155, CCRL2, LSM8, EXOSC4,
C5orf34, RN7SL600P, FERMT1, ADGRL1, SEC11A, CCNYL2, DEF8, VDAC3, EMC7, MDGA1, ENSG00000279641, CMTR2, ENSG00000259450, DIP2B, CCZ1P1, LINC03235, ABHD16A, HADHB, DUSP15, DNAJC25, SLC17A4, NT5DC3, LRIG3, ENSG00000233766, NKAIN4,
MAG, HUNK, CCDC71L, MIER3, MIR4804, SFTA2, ENSG00000277524, TMEM88, MAF, BRD10, POP4, ZNF711, H2BC6, RHOJ, CRTC2, SP6, BACE2, TDRG1, FAH, LINC01455, LRRC45, ENSG00000235944, UBL4A, ENSG00000249212, SHANK2,
MIEF2, ENSG00000262803, CNGA1, COX5B, ZNF354B, DUSP14, TMEM231, DUSP5, FHIP1B, DKK2-AS2, ARMC1, SLC22A11, PREX2, FRMD4B, ENSG00000228903, AL157888.1, FRYL, TEDC2, DTD1, FSCN2, DR1, ENSG00000279799, CLBA1, UFL1, ENSG00000277981,
TPD52L2, B4GALNT4, SS18L2, DENND1A, DNAJC3-DT, SNAI3-AS1, MS4A14, CDC42BPB, AC009305.1, RNU6-571P, CNTRL, ENSG00000280318, NUDT22, LRFN4, AC116312.1, MIR339, ITM2B, RNF217, ENSG00000151611, SNUPN, TBC1D3P7, CFAP99, TRIM37, DUSP1, CTIF,
ENSG00000213522, NKTR, ENSG00000255292, AC005785.1, LINC00687, PTRH1, COX15, VPS51, SLC38A10, LINC01003, DIAPH2, LDOC1, PPP6C, EDRF1, ST14, ENSG00000259595, RNU6-999P, HAMP, RNU6-951P, UTP6, KRT8P39, AC074050.2, KRT5, ENSG00000280040, RNU6-431P,
PARP2, CTTNBP2, SEMA6A, AC087749.2, PFDN2, LOC124903031, WDPCP, MIR5189, ATP2A3, ENSG00000253819, ZFP36, CT70, DNAJB11, TRAPPC4, ZC3H10, KLF15, THAP4, CFB, PCOLCE-AS1, IL38, EPHA5, SQLE, ENSG00000181355, PDIA4, CAMK4,
HDDC2, PRCC, AC010487.3, IL17RA, RESF1, SAMTOR, TMEM78, CASP8, ENSG00000253455, TIMM50, CHKB, DGKI, STAU2-AS1, RUSC1, LDHAL6A, MIR3142HG, TBCA, CSGALNACT1, DDX46, HIBCH, CSTB, RNU6-326P, ZNF572, ENSG00000277830, AL162511.1,
ENSG00000279707, CD163L1, TMEM41A, SH3PXD2B, MTMR3, KPTN, AL160313.1, FAM47E, IRS2, TBC1D8, NR1H2, ENSG00000270673, AP003086.2, AC011462.4, GSPT1, HMGXB4, TANK, SYT12, CCDC97, LOC124900316, SHBG, ENSG00000228350, ENSG00000252139, STXBP6, LRRC14,
SELENOOLP, ENSG00000253702, PIAS3, ATP5MC1, ZNF793-AS1, AL034548.1, LRRC3-DT, COMMD9, MTHFD2L, ENSG00000158169, ZNF37A, MYPN, RNU6-103P, CTNNBIP1, OXSR1, FAM3C, SNORA9, PPOX, GOLGA7B, SNX17, MLXIP, EPGN, ENSG00000277718, COXFA4, ENSG00000228323,
MGARP, RHPN2, NOL4L, ENSG00000227625, PAXBP1, RNVU1-4, WDR1, SNHG19, SYT9, PLEKHA8, AACS, LENG1, LINC01781, PRR23B, ZNF566-AS1, MYO15A, ENSG00000223768, ITM2C, ASIC1, MSRB2, FLG-AS1, RN7SL771P, BARHL1, CDCP1, ALKBH3-AS1,
CAMKK1, CSTF3-DT, ENSG00000226659, CDH18, SLC25A31, CD82, KBTBD4, RNU6-94P, DPP3, ADAMTS16, SLC25A43, AC009229.1, AC104532.2, MIR7-3HG, TLR7, BRCC3, SLC35D2, MC1R, PHF12, KIAA2012-AS1, CRAT, HEATR5B, ENSG00000186854, ACTL6A, RCHY1,
CTSB, SETDB1, ENSG00000230641, MCFD2, PUM3, TRMU, TTC41P, KLHDC8B, MIR4531, OCEL1, ATXN7, MESD, AP001469.2, ADM5, ENSG00000279075, ANKRD33BP1, ARFRP1, BRD2, WDR45B, ACTR3B, ANKRD28, ZNF614, GKAP1, STAT4, GREB1L-DT,
ENSG00000176700, NUDT15, CACNA1D, RPL36AP48, OR2L6P, AC010336.1, RNU1-8P, FZD6, STAC2, DEPDC1, ENSG00000261147, RTL8C, EEFSEC, ACTR6, AC009133.4, STAM, AIF1L, AC090506.1, ENSG00000259675, SLC30A1, L1CAM-AS1, GLB1L3, GMPR, ENSG00000266501, NECTIN3,
ACBD4, MRPL4, AC069148.1, BCL2L15, AC015849.4, SFMBT2, ENTPD8, SLITRK6, RNU5E-1, C1RL-AS1, NAMPT-AS1, CLSPN, MNAT1, DDX23, ENSG00000234946, DUS1L, THAP8, MAPK1IP1L, GPD1L, ENY2, MIR3926-2, ENSG00000271220, LDB1, TRAV38-1, IPMK,
FLVCR1, ZNF185, RXFP4, MYO3B, SLC26A6, ANKRD49, ZMYM5, AC084125.1, APRG1, SIRPG, ENSG00000236352, RPS20, GTSE1-DT, RPL3, SELENOT, CYB5B, DLGAP3, ALDH6A1, TMEM97, UBE2D4, ACOT6, PSMA4, JAG1, ZFX-AS1, LIMK2,
FTSJ1, PEMT, ZDHHC18, MAP4K3, MOB4, ENSG00000269737, SLC35G1, RNU6-163P, SFTPA1, TP53I3, DDX41, ENSG00000234025, ENSG00000242147, THAP12P5, AC079834.2, WASF1, ZBTB24, UXS1, ENSG00000245385, GSEC, PLEKHA7, DDX54, CACNA2D2, WDR70, ARHGEF9,
ENSG00000234872, ZNF438, VWA8-AS1, ABCG4, CARD11, LINC01336, TTYH3, ENSG00000282827, AL391335.1, SNRK, N4BP3, LOC100421330, RASGEF1B, RASSF6, ENSG00000219262, PDCD11, TFAP4, ZFPL1, ACYP1, ZFYVE26, CIB1, ZBTB8B, SND1, ERG28, POLR2J,
TXN2, FAM50B, SLC44A1, ULK2, ENSG00000165121, EXOSC1, AC006159.2, AC073263.2, LOC105378305, SLC52A3, NPAT, ENSG00000280400, AL365436.2, BDKRB1, BMAL1, FRMD3, NME7, AC139149.1, PPP4R3A, GET4, PBX3, SHB, ENSG00000272053, MAP4K3-DT, LINC01353,
DDI2, BRD3OS, ENSG00000268643, SLC41A3, NPTN, ERH, SCARNA17, AC010198.1, CAST, AL604028.1, LINC01607, GNPDA2, ZFAND2A-DT, HVCN1, TNIP3, AC010907.2, NOX4, APOL3, ATR, AL662844.3, MTRR, FBXO38, ERCC2, ENSG00000260007, ENSG00000185087,
MCEE, TBC1D32, CXCR3, NAT1, SH2D6, TTC3, FGD5-AS1, LINC02709, ZSCAN5A-AS1, SGSH, DLG2, PARP11, FAM184A, EPO, CACYBP, DHRS11, SLC25A36, ENSG00000274322, MIR4787, FUBP3, ENSG00000276386, BAALC, MAP2K2, AC090409.1, ENSG00000271064,
MRPL15, ZSCAN30, HSPH1, GREB1L, RNU6-912P, GLRA1, ZBTB6, ZFP14, ENSG00000274562, POLRMT, SPATA17, CPSF3, CCDC34, UPF3B, CDC40, POLE4, OASL, FAM117A, TRAF3IP2-AS1, PNPLA2, KLHL11, PPT2-EGFL8, SMURF1, AURKB, NEB,
ZNF787, PSPH, ZNF426, ATP6V0A1, ENSG00000237861, SDF2L1, AL138820.1, TRIAP1, GK5, ENSG00000246982, RBM15-AS1, CYP3A43, RNF14P3, XKR7, RCC2-AS1, CREBRF, USHBP1, ARHGEF7, OSGIN1, AL513477.2, EWSAT1, B3GNT7, AC098934.4, SPECC1L, ENSG00000273270,
RPS25, POLR2F, SORCS2, ENSG00000233825, ELP3, ZNF283, ZMYND8, ENSG00000267314, ZNF397, PURB, C5AR1, UBA6-DT, ENSG00000274915, RNA5SP155, USP20, LINC02210-CRHR1, TTC39B, NUP50-DT, CMTM4, CPLX3, TFAP2E-AS1, FUT3, ENSG00000255093, PRAG1, RFK,
CAMTA1, CDKN1A, LSM14A, GGH, PPP3CC, EPC1-AS1, ENSG00000245059, PVALEF, AP1B1, NTNG2, ENSG00000141858, HYAL4, ALKBH8, MIR4694, AC007448.3, ENSG00000214460, AL356019.1, FBXO46, HSD17B4, RNF14, CUTA, DNAJA4, MTERF1, MED23, ENSG00000264834,
SSU72-AS1, CILK1, LOC107984948, SP2, FDPSP8, LRRC8C-DT, CCDC163, SUSD2, EIF4A1, CHST2, DZIP3, AC008686.1, ENSG00000233847, ZNF878, ZNF503-AS1, RNU6-410P, LINC03017, ZNF419, ENSG00000259109, ANKRD42-DT, FBN1-DT, ENSG00000256276, PNO1, COL12A1, POU3F2,
ENSG00000272989, YBEY, LOC100128770, PPARG, EIF1, ANKRD17, CLTCL1, SNX13, ENSG00000229782, RAVER1, MTR, LMNB1-DT, MIR4692, NBEA, CPLANE2, GRIK2, G2E3, C11orf91, RNY4, DGKA, EPM2A-DT, PDZD8, ENSG00000230290, ENSG00000241985, DDR1,
LOC124904613, LINS1, ENSG00000262481, EPN3, TMEM44, ZNF43, SEC23A-AS1, AL137009.1, GLB1, AL357833.1, INSR, LOC124900291, ENSG00000280607, HOXB8, MMP24OS, ENSG00000267582, RN7SL275P, ENSG00000241146, MRPS34, POMGNT2, CDK11A, AMDHD2, LOC105372253, ENSG00000229672, GOLPH3,
ENSG00000251161, CHILL1, ENSG00000268357, NRBP2, KRT18P39, RNA5SP210, LOC105370792, ZNF703, AC000035.1, RNU6-886P, SNRPE, AP003071.1, AC104564.2, ENSG00000235040, ZNF541, NPC1, GPR61, AC008280.3, MTRES1, SLC35F5, WDR20, SNORD118, H1-9P, ZNF75D, VTI1B,
ENSG00000234041, RHBDF1, TRIM16L, UGP2, PGPEP1, LAMP3, SLC4A8-AS1, RPN1, PIWIL3, ATP6V0E1, MPZL3, AC099329.1, RNU6-760P, NDRG2, PDK4, TP53BP1, ZNF142, SMG6, APBA2, RPL7AP38, SNX33, PGGT1B, RAP1B, QRICH2, ENSG00000279410,
ENSG00000215154, PRDM4, PCNX2, ENSG00000279114, SCIN, FAHD2A, TOM1L1, KDM6B, ENSG00000225521, SMIM5, TTC7B-AS1, SCYL1, RNU7-40P, NDRG4, SFRP5, KCNE3, ENSG00000249249, APOL2, PDK3, AC091588.2, RPL7L1P10, ENSG00000271119, YJU2B, SMG1P3, RHOF,
TANC2, AC254629.1, MYBBP1A, SNX5, MFF-DT, ENSG00000280177, BEST3, SDE2, REXO4, LENG8-AS1, BAG1, ZNF256, WARS1, NCKAP5-AS2, LAMC1, MRPS24, SLC60A2, CRIPT, AL731577.2, C8G, VPS50, CNOT4, TTC23, PTPN22, OCM2,
ENSG00000166007, SYNJ1, SMAD3-AS1, POC5, MRPS17, ENSG00000269038, TRAV39, IDI1, MRPS21, CLPP, NUP160, ENSG00000280014, ZNF667-AS1, MED28-DT, VAX2, KMT5B, TROAP, RASGEF1A, RNU6-440P, OR2H1, SKP2, ENSG00000223475, SOCS3-DT, NIBAN2, TRIM45,
STRIP1, STOML1, RN7SL414P, PDXP, AC078802.1, ENSG00000237945, DHX58, PTH1R, AL020997.2, AC073257.1, GPATCH4, GFPT2, LINC00316, KLHL25, THYN1, MAGI3, ZNF474, ENSG00000224505, AC009269.3, MISO1, DHODH, CAPG, AC010997.3, AL137224.1, KDELR1,
MIIP, BRCA2, AL162311.3, SHLD2, ATP5MC2, MAN1B1, FASTKD2, LINC02577, P2RX6, ALMS1, TLCD3A, ENSG00000232298, AL139384.2, ADGRA3, SCYL3, ADD1, PPIL6, MAT2B, ERLEC1, FAM237B, CD24, ENSG00000206549, LAMC3, NCAPD2, LOC124905170,
PTTG1IP, DLX6, YEATS4, RNU6-437P, NME1, WNK1, PRKAB2, OSGEP, ZNF460, STAT1, ENSG00000254610, JMJD7, ENSG00000279155, HORMAD1, GPALPP1, DLGAP1-AS6, LOC124903931, EXOSC6, CADM1, CIMIP2C, ZNF574, LOC100287290, ENSG00000204791, IP6K1, HMGN3-AS1,
DHRS3, STMND1, WTAP, OPRK1, ENSG00000233037, ENSG00000281656, CSTF3, CKAP2, SH3TC2-DT, ZNF286A, ENSG00000279063, ZNF233, CPAP, CACNB2, PELI1, EMC9, CERS1, RPF2, ENSG00000279152, ENSG00000277922, ENSG00000226557, ADK, LCA5L, ENSG00000205018, MMAB,
ZNF470, RNU6-777P, PCID2, FAM114A1, RASSF4, VMA12, RPL34P32, ZFAND2AP2, RBM24, ZNF225-AS1, ZNRF1, GON4L, CYGB, U73169.1, LOC124904890, RNA5SP340, TMEM115, FBRSL1, MTERF3, PRPF31, PSMD8, CERS6, CFAP20DC, RECK, ENSG00000225652,
CEP152, CTNNA2, ENKD1, ZNF160, DCP2, ENSG00000215057, OSTM1, AC107463.1, FES, TBL1X, ENSG00000240875, ENSG00000256646, TICAM1, NDUFA10, PMM1, ENSG00000197912, ENSG00000225053, MOK, WDR27, RNF227, LCMT1-AS1, CTDP1, IL6R, PMPCB, GPSM1,
NPFF, CXXC4-AS1, PURA, CRTC3-AS1, PPAN, ITIH4, SDC2, REPIN1-AS1, AZIN2, BPNT1, L34079.3, HIPK2, ENSG00000248249, ABCD4, HACL2, MSH5-SAPCD1, ZNF281, PRRC2C, ELOF1, POLR3E, SERTAD1, EIF3G, PPP2R2C, CTNNA1-AS1, NIT2,
AL139412.1, ZNF251, DHCR24, RPL22, SMG1P5, H2AZ2-DT, ZBTB32, MOCS2-DT, OTUD4, LARS1, FLYWCH2, EPHA5-AS1, AL021026.1, DNAJB12, TOMM34, MIR7702, PACS2, SUMO1, GUCY1A1, PPID, SACK1H, C11orf71, FUT9, MRPS18C, ENSG00000222439,
TSPAN9-IT1, ENSG00000260565, AC005256.1, DYNC1LI2-DT, AC010719.1, RPL7P30, SRF, EFNA1, AP1S3, PPM1M, ENSG00000273047, FAM167A-AS1, ETV4, TCTN1, TRAM2, AC024575.1, DNAJB4, LOC124900245, CDK5, TARS1, AC026785.3, CLCN7, C1RL, ABL2, ZNF682,
ODR4, APRT, RN7SL697P, MCRIP2, EDEM1, ABHD14A-ACY1, ICAM1, AC010319.5, OXLD1, BNIPL, ATF7IP, LRRK1, TNNC2, IBA57-DT, LOC100507562, RGS5, SV2B, MAP4K1-AS1, CEBPZ, PYCR1, Z98885.3, TTC4, RNU6-316P, ENSG00000257403, RPL17P36,
IL5RA, ENSG00000228782, ATP2A2, SEMA4B, WBP2, LOC105378482, ZNF25-DT, POLA2, TPH2, ENSG00000272752, GNA13, ENSG00000280183, KCTD2, ALS2CL, MARK4, CKAP5, ANXA9, TOP3A, ZNF395, LINC01091, DENND2C, PNMA2, GPANK1, LINC01322, RAD1,
ENSG00000278130, ENSG00000276141, XPC, FAM174C, TKT, GVQW3, OSM, KDM4A, CHFR, FRAS1, MIR7974, UBN2, ENSG00000259686, ITGB7, ENSG00000271949, ATL1, DRAM1, AC003681.1, DLC1, AC145423.3, RN7SL473P, TAOK2, HNRNPH2, VEZT, ATG9A,
DNAJC7, BICC1, TAP2, NPHP3, ZNF669, ENSG00000280049, MIR4665, RMP64, SAT1, HYI-AS1, RANGAP1, DAGLB, CA14, GDAP2, RDH11, SIAH2, GPATCH1, GOLGA7, ENSG00000260031, WDR7, STARD4-AS1, SFRP1, ENSG00000250600, SLAIN1, SNW1,
MRPS6, SPR, WWC3, TRIP10, ENSG00000271369, CCDC82, ENSG00000223813, TPPP3, HEXD, ENSG00000270255, ENSG00000278830, CACFD1, PKD1-AS1, CENPBD1P, UMAD1, CASP2, LOC124900638, GNPNAT1, ENSG00000259171, AL133453.1, SPTLC2, AC091271.1, ENSG00000267519, UGGT1, FRMD5,
ENSG00000261793, MXRA8, IL16, NQO2-AS1, AL353708.3, ATP13A4, CEP128, ENSG00000258677, KEAP1, KRIT1, ENSG00000241879, IL1RN, SYNE1, CEACAM1, ENSG00000269388, GCH1, PSMD14-DT, ENSG00000278813, GALE, TATDN1, ADAMTS6, AC025262.1, ENSG00000279394, IL27, ENSG00000280890,
RND2, RGCC, QSER1, LTV1, NRGN, KLHDC3, MFNG, ENSG00000258993, OSGIN2, DENND4A, CD19, AC123595.2, AFP, ANO8, AL132796.2, CXCL14, WDR62, RNA5SP145, MYL6, ENSG00000241350, ACYP2, OR5B17, OVOS2P, CISTR, MAZ,
RNU6-1115P, VTCN1, RAB36, ENSG00000233639, SLC12A6, ZFP1, UTP23, MIR6500, ETS2, TUBA3FP, SYT17, RBM5, LINC01144, PCK2, SCAND1, MARCKS, ENSG00000271099, ZIC2, TPP2, ENSG00000228076, ZFP64, PIK3R6, AC245052.1, LINC01126, WDFY2,
PIGK, PIGW, RNU6-928P, AC069185.1, AL590730.1, C1orf122, AC019254.1, GOLT1B, ENSG00000251591, METTL8, SEPHS1, RPL12, FBXO48, POLR3B, CHD9, SATB2, ACTR1A, HPRT1, LINC01911, MTCO2P32, IL20RA, PRR11, IRS1, ZNF543, TSPAN3,
ANKRD39, HPSE, RPS23P5, DCTN6, B3GALT6, RAPH1, SYT8, CA12, NR6A1, SNHG8, SARAF, CDIN1, MBD1, ENSG00000236869, RNF103-CHMP3, GGT5, ENSG00000253227, SLC22A4, MIR191, SP3, TRAV9-2, KCNA5, ZBTB41, VPS39, FAM21EP,
PCNT, ACVR1B, ENSG00000278013, AL450990.1, PYGM, PSMD5, SLC35A4, TP53BP2, EFNA3, TPBGL, ENSG00000224467, FAT3, RNU6-560P, ENSG00000218748, CDC45, H2BC20P, SIN3B, ENSG00000198857, ATXN1, ATP5ME, DNAH14, TMEM250, BRS3, NFKB2, NXT2,
BCAT2, POU2F2, LNCEGFL7OS, TOMM6, EPAS1, TPD52L1, PRMT1, TBX6, ENSG00000221514, SCP2, ENSG00000245281, SULT4A1, SMIM1, ENSG00000258854, AC121764.1, RNU1-16P, RADIL, MED13, SLC36A1, HAUS4, SLC27A1, KRTAP5-14P, HACD3, ENSG00000257319, MAP2K7,
NTN3, ENSG00000225742, HMCN2, PRKCSH, ZC3H18, ENSG00000145979, RITA1, ZNF211, ENSG00000259717, LGALS9C, AL445471.2, ZNF71, RPUSD1, GMPPA, RINL, CCNO-DT, ENSG00000283352, DGKG, ENO1-AS1, MCM10, MICAL2, MC5R, TDRD6-AS1, ENSG00000227227, LINC00907

Factor: GATAD2B (GATA zinc finger domain containing 2B)
